Disease: autosomal recessive nonsyndromic deafness 23
Species: Drosophila melanogaster
Database: Alliance of Genome Resources disease annotations
Description: An autosomal recessive nonsyndromic deafness that is characterized by prelingual onset with severe to profound, stable hearing loss and has material basis in mutation in the PCDH15 gene on chromosome 10q21.
Identifier: DOID:0110481
Synonyms: autosomal recessive deafness 23; AUTOSOMAL RECESSIVE NONSYNDROMIC HEARING LOSS 23; DFNB23
Parent terms: is a autosomal recessive nonsyndromic deafness
Evidence codes: IEA electronic annotation

Associated genes (1):
- Cad99C (Cadherin 99C): implicated via orthology, IEA based on PCDH15 (Hsa), Pcdh15 (Mmu)
